Disease: Bethlem myopathy
Species: Homo sapiens
Database: GenCC gene-disease validity submissions
Identifier: MONDO:0008029

Genes (4):
- COL12A1 (collagen type XII alpha 1 chain): supportive (autosomal dominant, Orphanet) PMID:24334604 PMID:24334769
- COL6A1 (collagen type VI alpha 1 chain): supportive (autosomal dominant, Orphanet) PMID:20301676
- COL6A2 (collagen type VI alpha 2 chain): supportive (autosomal dominant, Orphanet) PMID:20301676
- COL6A3 (collagen type VI alpha 3 chain): supportive (autosomal dominant, Orphanet) PMID:20301676
